Gene set: grk5
Species: Homo sapiens
Database: Harmonizome dataset GeneRIF Biological Term Annotations
Description: G protein-coupled receptor kinase 5. This gene encodes a member of the guanine nucleotide-binding protein (G protein)-coupled receptor kinase subfamily of the Ser/Thr protein kinase family. The protein phosphorylates the activated forms of G protein-coupled receptors thus initiating their deactivation. It has also been shown to play a role in regulating the motility of polymorphonuclear leukocytes (PMNs). [provided by RefSeq, Jul 2008] (NCBI Entrez Gene Database, 2869)
Set type: biological term
Association: gene-biological term associations from literature-supported statements describing functions of genes
Measurement: association by literature curation

Genes (18):
- VEGFA (vascular endothelial growth factor A)
- SNCA (synuclein alpha)
- DDB1 (damage specific DNA binding protein 1)
- RARRES1 (retinoic acid receptor responder 1)
- CXCR4 (C-X-C motif chemokine receptor 4)
- RASGRP1 (RAS guanyl releasing protein 1)
- TP53 (tumor protein p53)
- CUL4A (cullin 4A)
- ST13 (ST13 Hsp70 interacting protein)
- ARRB1 (arrestin beta 1)
- GRK5 (G protein-coupled receptor kinase 5)
- PLK1 (polo like kinase 1)
- ADRB2 (adrenoceptor beta 2)
- ARRB2 (arrestin beta 2)
- HSP90AA1 (heat shock protein 90 alpha family class A member 1)
- GRK2 (G protein-coupled receptor kinase 2)
- PDGFRB (platelet derived growth factor receptor beta)
- NPM1 (nucleophosmin 1)
